Organism: Homo sapiens
Source: DrugCentral

Targets (28):
- SLC6A4 (solute carrier family 6 member 4): pKi 6.928; transporter
- DRD1 (dopamine receptor D1): pKi 6.126; gpcr
- HTR2B (5-hydroxytryptamine receptor 2B): pKi 7.824; gpcr
- KCNH2 (potassium voltage-gated channel subfamily H member 2): pIC50 6.46; ion channel
- APP (amyloid beta precursor protein): pIC50 4.52; unclassified
- ADRB3 (adrenoceptor beta 3): antagonist; pKi 9.4; gpcr
- SLC6A2 (solute carrier family 6 member 2): pKi 6.273; transporter
- ADRB1 (adrenoceptor beta 1): antagonist; mechanism of action; pKi 9.5; gpcr
- ADRA1A (adrenoceptor alpha 1A): antagonist; pKi 8.66; gpcr
- DRD2 (dopamine receptor D2): pKi 7.31; gpcr
- ADRA2A (adrenoceptor alpha 2A): pKi 7.398; gpcr
- SLC22A1 (solute carrier family 22 member 1): pIC50 5.47; transporter
- ADRA2C (adrenoceptor alpha 2C): pKi 7.886; gpcr
- SLC22A2 (solute carrier family 22 member 2): pIC50 5.12; transporter
- RYR2 (ryanodine receptor 2): inhibitor; pIC50 4.8; ion channel
- SLC47A1 (solute carrier family 47 member 1): pIC50 4.03; transporter
- ADRA1D (adrenoceptor alpha 1D): antagonist; pKi 9.054; gpcr
- KCNK10 (potassium two pore domain channel subfamily K member 10): pIC50 5.12; ion channel
- TLR4 (toll like receptor 4): pIC50 4.49; membrane receptor
- DRD3 (dopamine receptor D3): pKi 6.708; gpcr
- ADRB2 (adrenoceptor beta 2): antagonist; mechanism of action; pKi 9.9; gpcr
- HTR2C (5-hydroxytryptamine receptor 2C): pKi 7.222; gpcr
- HTR1A (5-hydroxytryptamine receptor 1A): pKi 8.476; gpcr
- SLC6A3 (solute carrier family 6 member 3): pKi 6.173; transporter
- ADRA2B (adrenoceptor alpha 2B): pKi 7.367; gpcr
- HTR6 (5-hydroxytryptamine receptor 6): pKi 6.152; gpcr
- KCNK2 (potassium two pore domain channel subfamily K member 2): pIC50 5.8; ion channel
- HTR2A (5-hydroxytryptamine receptor 2A): pKi 6.932; gpcr

Compound: carvedilol
